# Bardet-Biedl syndrome 22

Organism: Danio rerio
Source: Alliance of Genome Resources disease annotations
Evidence codes: IEA electronic annotation

A Bardet-Biedl syndrome that is retinitis pigmentosa, obesity, polydactyly, hypogonadism, and intellectual disability has material basis in compound heterozygous or homozygous mutation in the IFT74 gene on chromosome 9p21.

Associated genes (1):
- ift74 (intraflagellar transport 74): implicated via orthology, IEA based on IFT74 (Hsa)

Identifier: DOID:0081011
Synonyms: BBS22
Parent terms: is a Bardet-Biedl syndrome
